Organism: Homo sapiens
Source: Harmonizome
Sets of proteins targeted by drugs by data aggregation

## COMPOUND 3 [PMID: 17942791]
Genes: RCE1

## COMPOUND 47 [PMID: 35640059]
Genes: PTGER4

## IMIPENEM ANHYDROUS
Genes: IL2

## JAK2 INHIBITOR AZD1480
Genes: RET

## AMP-224
Genes: PDCD1

## FLUDROCORTISONE ACETATE
Genes: NR3C2

## (+)-ALPHA-TOCOPHERYL SUCCINATE
Genes: USP1

## 3-PYRIDINE-ACETIC ACID
Genes: HCAR2

## 4-[3-(1,4-DIAZEPAN-1-YLCARBONYL)-4-FLUOROBENZYL]PHTHALAZIN-1(2H)-ONE
Genes: PARP3, PARP1

## BETA-LAPACHONE PRODRUG ARQ 761
Genes: NQO1

## PLAZOMICIN SULFATE
Genes: MRPL36, RPSA

## ELAGOLIX
Genes: GNRHR, SLCO1B1

## RECOMBINANT INTERLEUKIN-1-BETA
Genes: FOS, IFNG

## FOSTAMATINIB
Genes: SYK, RB1

## KC-130
Genes: MAP3K20

## I-BOP
Genes: TBXA2R

## LATANOPROST (FREE ACID FORM)
Genes: PTGFR

## ACT-660602
Genes: CXCR3

## PHENIRAMINE MALEATE
Genes: HRH1

## ACT-389949
Genes: FPR2

## CHK1 INHIBITOR GDC-0575
Genes: TP53

## ATAMESTANE
Genes: CYP19A1

## ABATACEPT
Genes: CD80, CD86, FCGR2A, CTLA4, HLA-DRB1

## MRA 003 US
Genes: IL6

## CARBENICILLIN INDANYL
Genes: GLS

## FERROUS SULFATE
Genes: CYP2C9, CYP1A2, CYP2D6, CYP3A4

## COMPOUND 1 [PMID: 18507370]
Genes: ECE2

## ORNITHINE, (L)-ISOMER
Genes: NPC2, GPRC6A

## DIAMIDE 7
Genes: FPR1

## INSULIN DETEMIR
Genes: INSR


Collection: DGIdb Drug Targets 2026
